GO term: myeloid cell homeostasis
Species: Mus musculus
Database: Gene Ontology annotations
Description: The process of regulating the proliferation and elimination of myeloid cells such that the total number of myeloid cells within a whole or part of an organism is stable over time in the absence of an outside stimulus.
Identifier: GO:0002262
Parent terms: is a immune system process; is a homeostasis of number of cells
Child terms with annotated genes: neutrophil homeostasis (23); mast cell homeostasis (1); erythrocyte homeostasis (143); monocyte homeostasis (4); macrophage homeostasis (1); eosinophil homeostasis (3); basophil homeostasis (1)
Aspect: biological process
Evidence codes: IEA electronic annotation; IGI genetic interaction; IMP mutant phenotype

Genes annotated directly (14):
- Bbs4 (Bardet-Biedl syndrome 4): acts upstream of or within, IMP PMID:27687499
- Foxp3 (forkhead box P3): acts upstream of or within, IMP PMID:10072494
- Nckap1l (NCK associated protein 1 like): involved in, IMP PMID:19015308
- Bbip1 (BBSome interacting protein 1): acts upstream of or within, IMP PMID:27687499
- Hamp (hepcidin antimicrobial peptide): acts upstream of or within, IMP PMID:24357729
- Bcl2l11 (BCL2 like 11): acts upstream of or within, IGI with Bak1 (occurs in blood) PMID:15967824; IGI with Bak1 (occurs in bone marrow) PMID:15967824; IGI with Bax (occurs in blood) PMID:15967824; IGI with Bax (occurs in bone marrow) PMID:15967824
- Il6 (interleukin 6): acts upstream of or within, IMP PMID:24357729
- Bak1 (BCL2-antagonist/killer 1): acts upstream of or within, IGI with Bcl2l11 (occurs in blood) PMID:15967824; IGI with Bcl2l11 (occurs in bone marrow) PMID:15967824
- Itpkb (inositol 1,4,5-trisphosphate 3-kinase B): acts upstream of or within, IMP PMID:18339802
- Ncstn (nicastrin): acts upstream of or within, IMP PMID:17913918
- Sod1 (superoxide dismutase 1, soluble): acts upstream of or within, IGI with Fancc PMID:11493445; IMP PMID:11493445
- Sh2b3 (SH2B adaptor protein 3): involved in, IEA
- Bax (BCL2-associated X protein): acts upstream of or within, IGI with Bcl2l11 (occurs in blood) PMID:15967824; IGI with Bcl2l11 (occurs in bone marrow) PMID:15967824
- Fancc (Fanconi anemia, complementation group C): acts upstream of or within, IGI with Sod1 PMID:11493445; IMP PMID:11493445

Further genes annotated to more specific terms (162):
Abcb10 Acin1 Adar Add1 Adgrf4 Adgrf5 Ahsp Alas2 Ampd3 Ank1 Anxa1 Arid4a Atp5if1 Axl Bap1 Bcl6 Bloodlinc Blvrb Bmp4 Bpgm Btk Casp3 Ccl2 Ccr2 Cdan1
Cdin1 Cdk5rap3 Cebpg Cfh Chmp5 Cited2 Csf1r Diaph3 Dmtn Dnase2a Dyrk3 Ehbp1l1 Epas1 Epo Ercc2 Etv2 Exoc6 Fam3d Fech Flvcr1 G6pd2 G6pdx Gata1 Gata3 Gpi1
Hba-a1 Hba-x Hbb-b1 Hbb-b2 Hbb-bh1 Hbb-y Hbq1a Hbq1b Hc Hcls1 Hdac6 Heatr3 Hemgn Hmga1 Hmgb1 Hmox1 Hnrnpu Hoxb6 Hscb Hspa9 Id2 Ifng Ikzf1 Ireb2 Itgam
Jak2 Jam3 Jmjd6 Kcnq1 Kit Klf1 Klf2 Kmt2e L3mbtl3 Ldb1 Lilrb4a Lyar Lyn Maea Mb Mecom Med1 Mertk Mfhas1 Mims2 Mir122 Mir144 Mir451a Mir451b Mpig6b
Mpl Mthfd1 Myb Ncor1 Nemp1 Nfe2l1 Ntrn4it1 Pde4b Pknox1 Pla2g10 Plcb1 Plek2 Prdx1 Ptpn2 Rac1 Rac2 Racgap1 Rb1 Rcor1 Rhag Rhd Rps14 Rps17 Rps19 Rps24
Rps6 Scnn1b Selenow Sfxn1 Slc11a2 Slc15a4 Slc1a5 Slc25a38 Slc25a40 Slc25a5 Slc37a4 Slc4a1 Smad5 Smarca4 Smim1 Sox6 Sp1 Sp3 Spi1 Srf Tal1 Tcea1 Tgfbr3 Thra Tmem14c
Tmod3 Traf3ip2 Trim10 Tspan9 Tspo2 Uba5 Ufl1 Vegfa Vps13a Xkr8 Zbtb7a Zfpm1
